Organism: Homo sapiens
Source: GeneSigDB
Tissue: Ovarian
Study organism: Human
Platform: affy_U133A
Source paper: PMID 17346539, Table31

Genes (36):
- AMY1C (amylase alpha 1C)
- ANO1 (anoctamin 1)
- APOA1 (apolipoprotein A1)
- APOBEC3G (apolipoprotein B mRNA editing enzyme catalytic subunit 3G)
- B4GALT1 (beta-1,4-galactosyltransferase 1)
- C7 (complement C7)
- CAPN5 (calpain 5)
- CEBPG (CCAAT enhancer binding protein gamma)
- CHL1 (cell adhesion molecule L1 like)
- CHST2 (carbohydrate sulfotransferase 2)
- COLEC11 (collectin subfamily member 11)
- DHRS2 (dehydrogenase/reductase 2)
- ELAPOR1 (endosome-lysosome associated apoptosis and autophagy regulator 1)
- GMPR (guanosine monophosphate reductase)
- GREB1 (growth regulating estrogen receptor binding 1)
- HLA-DRB3 (major histocompatibility complex, class II, DR beta 3)
- HOXD1 (homeobox D1)
- HPN (hepsin)
- INHBB (inhibin subunit beta B)
- ITGA6 (integrin subunit alpha 6)
- MAPK13 (mitogen-activated protein kinase 13)
- MATN2 (matrilin 2)
- PIWIL1 (piwi like RNA-mediated gene silencing 1)
- PLBD1 (phospholipase B domain containing 1)
- PRSS21 (serine protease 21)
- RYR1 (ryanodine receptor 1)
- SERPINA5 (serpin family A member 5)
- SLC25A1 (solute carrier family 25 member 1)
- SLC48A1 (solute carrier family 48 member 1)
- SLC7A11 (solute carrier family 7 member 11)
- SOX18 (SRY-box transcription factor 18)
- TCAP (titin-cap)
- TOX (thymocyte selection associated high mobility group box)
- TSPAN8 (tetraspanin 8)
- USF2 (upstream transcription factor 2, c-fos interacting)
- ZIM2 (zinc finger imprinted 2)

Signature: Ovarian_Bignotti07_36genes_OSPCvsMets_up
Table 3. Up-regulated genes expressed at least 2-fold higher in primary OSPC vs metastasis
